# mandibuloacral dysplasia type B lipodystrophy

Organism: Homo sapiens
Source: Alliance of Genome Resources disease annotations
Evidence codes: IAGP association of genotype and phenotype

A mandibuloacral dysplasia that has material basis in compound heterozygous mutation in the ZMPSTE24 gene on chromosome 1p34 and that is characterized by postnatal growth retardation, craniofacial anomalies such as mandibular hypoplasia, skeletal anomalies such as progressive osteolysis of the terminal phalanges and clavicles, and skin changes such as mottled hyperpigmentation and atrophy. The lipodystrophy is characterized by generalized loss of subcutaneous fat involving the face, trunk, and extremities.

Associated genes (1):
- ZMPSTE24 (zinc metallopeptidase STE24): implicated, IAGP

Identifier: DOID:0081129
Synonyms: lipodystrophy type B associated with mandibuloacral dysplasia; MADB; Mandibuloacral Dysplasia with Type B Lipodystrophy
Parent terms: is a autosomal recessive disease; is a mandibuloacral dysplasia; is a lipodystrophy; is a Craniofacial Abnormalities
